Disease: X-linked cone-rod dystrophy 1
Species: Xenopus laevis
Database: Alliance of Genome Resources disease annotations
Description: A cone-rod dystrophy that has material basis in mutation in an alternative terminal exon 15 of the RPGR gene on chromosome Xp11.
Identifier: DOID:0111008
Synonyms: COD1; CORDX1; X-linked cone dystrophy 1; X-linked cone-rod dystrophy, type 1
Parent terms: is a cone-rod dystrophy; is a X-linked monogenic disease; is a retinitis pigmentosa
Evidence codes: IEA electronic annotation

Associated genes (1):
- rpgr.S (retinitis pigmentosa GTPase regulator S homeolog): implicated via orthology, IEA based on RPGR (Hsa)
